GO term: somatic muscle development
Species: Homo sapiens
Database: Gene Ontology annotations
Description: The process whose specific outcome is the progression of the somatic muscle over time, from its formation to the mature structure. Somatic muscles are striated muscle structures that connect to the exoskeleton or cuticle.
Identifier: GO:0007525
Parent terms: is a muscle structure development
Aspect: biological process
Evidence codes: IBA biological aspect of ancestor; IGI genetic interaction; ISS sequence or structural similarity; NAS non-traceable author statement

Genes annotated directly (3):
- NKD1 (NKD inhibitor of Wnt signaling pathway 1): involved in, ISS PMID:15687260
- PPP2R3A (protein phosphatase 2 regulatory subunit B''alpha): involved in, IGI with UniProtKB:A0A803JG39 PMID:15687260; IBA
- NEB (nebulin): involved in, NAS PMID:7739042
